cerebellar atrophy with seizures and variable developmental delay
Rattus norvegicus, Alliance of Genome Resources disease annotations

An autosomal recessive intellectual developmental disorder characterized by cerebellar ataxia associated with atrophy of the cerebellar vermis on brain imaging, seizures, and variable developmental delay that has material basis in homozygous or compound heterozygous mutation in the CACNA2D2 gene on chromosome 3p21.

Identifier: DOID:0070741
Synonyms: CACNA2D2-related disorder; CASVDD
Parent terms: is a autosomal recessive intellectual developmental disorder; is a epilepsy; is a Developmental Disabilities; is a primary cerebellar degeneration
Evidence codes: IEA electronic annotation

Associated genes (1):
- Cacna2d2 (calcium voltage-gated channel auxiliary subunit alpha2delta 2): implicated via orthology, IEA based on CACNA2D2 (Hsa)
